Organism: Homo sapiens
Source: Enrichr library ENCODE Histone Modifications 2015
Set type: genes marked by a histone modification in a cell type, from ChIP-seq
Resource: http://genome.ucsc.edu/ENCODE/downloads.html

Genes (2000):
MLF1, MSS51, PUS7L, TP53I13, ZNF684, MFNG, ASCC2, MED7, PAN2, GPRASP3, PLA2G4C, NRAP, EIF2AK3, ZNF665, SMIM29, SNORA71A, POLR3G, GATAD2B, POLE4, NMI, MAK16, DNAAF11, KLC4, ATG12, MRPL48,
ADIPOR2, DNAJA1, FAM114A2, CIMAP1C, ULBP2, PMS2, DHRS1, MRPL58, CCDC7, FLVCR1, TARS2, STIL, SLC38A9, TMEM186, CCT6A2P, LOC100130522, ZNF83, PDE7B, ZNF788P, GOLT1B, TEX9, MPDU1, RAC3, TMEM167A, SP110,
THOC5, CLCN4, KBTBD7, PROX1, CD83, ADAMTSL5, TRIM45, ALG9, NAT10, BSDC1, C14orf180, TOP3A, ING2, SNAI1, SAP18, LOC100507462, XAB2, LOC100134368, ENDOG, ACKR3, ESM1, ASAH2B, FBL, DDX54, MTIF2,
NEK11, CCSAP, LINC00235, WDR3, ZNF527, KAT6A, SLC16A1, CIP2A, SPPL2B, LRRC8B, COPB1, ARMCX4, PEX13, KIF18B, HOMEZ, CTF1, CHCHD1, BLOC1S3, ARL6IP6, MIR4734, RTTN, FAM111A, SERTAD2, ASTE1, C22orf23,
TIRAP, DBI, PRKN, ZNF322, PPCS, MAP1LC3B2, TAF2, SCN3A, PDK1, EPSTI1, DHX38, CD47, RARB, FAM174C, DDX59, CDKL3, GPR150, CFAP20DC, METTL27, TAF4, WDR82, DIS3L, OGG1, PEX7, FUCA1,
ASH2L, ATP5MK, GAB1, MRPL11, CLIP4, LOC387723, COMMD6, ADRA1B, ARRDC2, IFITM2, MAL, RELA, EXPH5, PKN3, PEAK1, ZNF821, DDX31, PARPBP, ARMC3, MCC, ASB16, PRKRIP1, MIR1288, TUFM, FAM47E-STBD1,
FBXO16, NOL8, ARMC7, TMEM147, BCAS3, CMSS1, DHRS3, POLDIP2, THADA, IFT172, RBBP5, YME1L1, APMAP, POLR2K, REXO4, PRH1-PRR4, NDUFA13, METTL18, GATC, CSNK1G2, ZNF573, ZNF260, CHRNB1, ZNF747, SLAIN2,
CEP135, RPS28, OXLD1, LOC100132987, MAP2K7, MIPOL1, PHB1, NUP155, ELMOD3, LETM1, IVD, DCTN5, SLC43A1, ATG2B, FLJ34208, LOC100132273, AP1AR, WDSUB1, TMEM250, PSMD13, PROB1, EMC9, PLOD2, PRMT7, WASHC2A,
TRO, UBE2D4, HAX1, BEX2, ZNF319, LOC100133957, PDCD2L, GK, LRRC58, PTPN18, LBX1-AS1, OSBPL7, PRTG, PHLDA2, SEPTIN7P2, ZNF777, EIF2S3, GLIPR1L1, YIPF2, RASSF8, TMEM208, ZFTRAF1, HELQ, MRPL1, TIMM44,
ZFAND2B, SESN1, PEX10, CNPY4, CCNYL1, NTPCR, SMDT1, ART1, RPS25, TUBGCP6, CACNA1S, TRAPPC6B, MAK, DSCC1, DOLK, LOC442421, DNAJC18, LOC100292680, SNF8, MEX3B, CSF3, MRPS24, TOMM40, PPP1R21, XRCC4,
C4orf51, DNTTIP2, FYTTD1, LOC100505718, AP3M1, REL, LOC100289341, ADAT2, UMODL1-AS1, FGF1, NT5C3A, NEMP1, ZNF420, LOC220729, ABCF2, NDUFAF8, CYBC1, ANXA2R, FAHD2A, MARF1, TIMM29, DNAJA3, BRME1, CENPU, CD46,
RHOG, PXT1, SND1, SNHG4, RRAGC, JOSD1, OSTM1, CDK11B, ZNF180, GGT1, MIR155HG, GTF2F1, C8orf33, PCBD1, FBXL18, C12orf57, PFKFB3, PTRHD1, MED25, FAM86C2P, MED26, CSTF2T, UTP25, MTARC2, LOC284385,
ARHGEF26-AS1, NAP1L3, POLR1H, ABCB10, SLC25A25, OAS2, HLCS, GLMN, CYB561D2, RIC1, CIPC, PMS2P4, LSMEM2, PXYLP1, MGMT, STARD3, PPP2R5C, CPSF2, MYO3B, SERAC1, ATP6V0D1, PPP2R5D, ERH, DLX1, DXO,
RSPRY1, NBR2, LOC100505894, TMEM39B, ZNF510, NDUFV1, RTCA, ULK3, TRIM9, UBL5, SNORA24, HSPE1, RFK, NICN1, TMEM170B, SFXN1, PARP3, KIAA1328, NIPAL1, PHYHD1, LOC728084, AMPD1, TOPBP1, MIA3, CTSC,
AIFM1, LOC100132707, KAT6B, TIMP3, SAYSD1, PPP4R3B, ZNF546, NHLRC2, GDPD3, SNTB1, KLHL42, RRP1, GADL1, INTS14, TTLL12, LINC00685, MYO1D, PIM2, PAQR3, BRF2, MAPKBP1, CEP70, FBXO40, SHARPIN, TBC1D1,
TSR3, MELK, EIF2B2, HDAC5, CSRP2, RANGRF, FAXDC2, EMC2, NR6A1, ADNP2, ANAPC1, H3C4, JCAD, ZNF233, TAF13, PLEKHJ1, GID8, TTC3, CLEC16A, DNAI3, DLX2, SNX14, LRRC75B, TIGD4, YTHDF3,
RPPH1, PLD1, ZNF641, PITPNB, VIRMA, PARP14, RTN2, LDLRAD4, RADX, GUCD1, TLE1, SAMD9, NOC4L, UPF3B, FAN1, C4orf36, FKBP15, MIR933, EXOSC9, TCEANC, HIGD2A, BACH1, ADCK2, IFRD1, CAD,
TAPT1, GPATCH4, FAM216A, AFTPH, RSU1, TMPPE, NIT1, YIPF3, PIGS, APH1B, ACTRT3, CDC6, NUDT1, PRIM1, ITPR1, MRPS7, RAB6B, LANCL1, SLC7A6OS, LRWD1, GARIN5A, TTF2, TRMT6, ABHD14A-ACY1, LOC100506012,
RPP25L, NEU3, SH3BP4, FZD4, SDE2, QSOX1, SLC9B1, ERP44, APOA5, SETD6, FANCE, C5orf46, NDOR1, ATP6V1E1, MIR1470, DENND2C, MIR3184, RBBP4, BICRAL, RFT1, ZNF34, SPATA6, TIMM17A, LOC100294362, TIMELESS,
CENPE, PHKG2, DNAH7, CITED1, LRIG1, C18ORF21, RIMKLB, ZNF132, MIR760, NT5C1A, LPCAT3, INPP4A, FBXL6, ZMIZ2, AMZ2P1, TMEM179B, SLC4A4, HS2ST1, ATG3, MRM3, TMEM67, TTC7A, MYNN, THYN1, SLC35E2B,
ARID4B, HES4, ANXA4, SLC26A2, WASHC2C, GPALPP1, NCOA7, COL7A1, PATZ1, FZD1, SNX33, LOC644714, ZFYVE9, YRDC, CCNE2, DMAC2L, ZSCAN20, MYOZ1, IL17RA, USP20, CDC14B, STT3A, C1orf35, ZNF271P, AHCTF1,
CNNM2, CASP9, PIKFYVE, CDK11A, LOC100506810, PSENEN, GRAMD1B, PDCD11, HAUS6, ORC3, ZSCAN30, ABCB7, PRMT9, LRBA, PIGA, NDUFS3, SNRNP200, ZNF764, PPIB, CENPBD1P, HERC6, DLG4, ZNF837, RRP7A, NOL9,
WDR6, FAM135A, COA6, BROX, BRAP, KRT34, LOC100131067, VPS11, LRTM1, KDELR3, SUGT1, TMEM258, LY6E-DT, UTP14C, WDR18, PFDN2, LOC100505681, HOXC12, CLUHP3, TLR3, FRA10AC1, DPY19L4, TECPR2, LOC255512, DDIT3,
EXOSC1, GLYCTK, ENTPD7, LRRC73, GNPTG, SHANK1, C1S, MPP7, STK4, TMED1, COPS4, MIR4437, SHPRH, FMO4, THAP7, COQ5, AIDA, SGF29, GPR3, TXLNG, ZNF230, PLD3, SPTB, MZT1, GNL3,
RARS2, FNBP4, RUFY1, SURF1, NR1H2, SEC14L2, EIF2AK4, PEX11A, LOC100286938, TM7SF2, UEVLD, PPP1R42, B3GNT9, EDEM3, LOC645431, RPIA, ZNF620, BCO2, ZNF782, PIN4, ATAD1, SPIN2B, ARL2-SNX15, MTMR11, KBTBD3,
DCTPP1, MIGA2, IL17D, RECQL, RABEPK, CLASP1, ERCC6L2-AS1, AREL1, COPZ1, TMCO6, VTI1A, ERLIN1, ZNF3, COX5B, LTBR, TMEM128, MIS18BP1, FIGNL1, RBM15B, POLR2J, DDX12P, CFAP221, CCDC134, DSN1, ZNF346,
DUT, FAM43A, AGTPBP1, TVP23B, HSPA13, CLPTM1L, LRRTM2, DNAJC27-AS1, LRRC49, PBRM1, NDE1, HACL1, THAP4, ARL15, SLC5A6, GTF3C5, BORCS8, FBP2, IRF2BP1, IPMK, DYNC1I1, DELE1, VCPIP1, PMS1, FAM161B,
E2F5, RBM20, ERN1, FAS-AS1, ZBTB1, MFAP3, EEIG2, MYO5A, UQCR10, ALKBH4, SLC30A6, FHL2, TRIM54, DDX42, RAD1, FCHSD1, KPTN, FKRP, HMGB3, CDC123, NME1, MRPL9, EXOC3-AS1, FCRLA, LOC100505666,
CDC26, PRORSD1P, CRYAB, RAPGEF3, SYNRG, CHAC2, TOP6BL, LOC253039, RNF138P1, ZNF133, IFI27L2, MGC45800, ZNF286A, COX6A1, RBM42, LINC00615, GPAM, MPV17, AMIGO2, GLI3, TRMT5, CEP290, MTRF1L, ZNF77, CDIN1,
TMEM161B, MIR718, CDK10, EIF4E1B, HSPE1-MOB4, PPARA, AGO2, RAPGEF6, TMCO4, NCR3LG1, CHST2, AKAP11, ISL2, USPL1, LTBP3, EBLN2, OBI1, FTH1, CHMP1A, LOC100505815, FKBP10, RAD17, CMIP, ECE1, H4C1,
ZNF528, BCAS2, SUOX, SKIC3, TAF10, LSM3, TMEM100, TMEM205, LIPG, RCOR1, LOC100288069, TNNT3, PLEKHG3, H2AC7, TRAPPC2B, TIGD7, PPP1R9A, LOC100129931, CRIP2, FUNDC1, KIAA0513, MAP1LC3C, LOC100289495, APBB2, RHOT1,
ARID3B, CCDC157, DONSON, TMEM140, FAP, LOC386758, FBXW9, PLEKHA2, LOC439994, PAF1, TLCD1, SMYD4, CYP27A1, MAP3K7, ULK1, TUT1, SERGEF, FAM117B, GPT2, TLCD3A, FTCDNL1, SDHAP1, LMF1, SMARCE1, BORCS8-MEF2B,
INO80, DNAJC9, ZNF391, MRPS26, LOC646268, RGN, SNORA27, IFITM3, CPAP, TRMT61A, ZSCAN12, ZNF263, LARS1, MFAP3L, CCNG1, PGLS, ZCCHC18, UCN2, NDUFA2, FITM1, HADHA, ZKSCAN3, ZNF594, ABCB8, ESYT1,
MAGOHB, NUP93, PGM5P2, MRM2, NAA80, OR2F2, YBEY, RFWD3, SLC25A19, FAM13B, MEAK7, COX20, MIR583, LRPPRC, SMIM15, GOLPH3L, SETD2, MRE11, NDUFAF3, IQUB, CRYZ, BTBD7, NPM3, LOC440028, RRP36,
QTRT2, PAX3, A2M, VPS33A, TMX2, TMEM203, AGO3, SIRT5, HNRNPA1P10, CYB561A3, DCAF15, MCPH1, LOC100506895, ECH1, DNAL1, DISP1, GNPAT, RPA1, DUSP23, ZBED10P, FERMT1, RBM23, PLEKHM1P1, LOC100271702, GALNT11,
LOC339290, ACY1, YIPF7, DYNLRB2, NFKBIB, SSH2, SPACA9, SMIM43, SNORD50A, GABPB2, SRCAP, PABPC1L, SNORD26, EMC4, CAMLG, ZSCAN9, ZNF33B, RNF125, ZNF189, LOC81691, PRIMPOL, TMEM243, LYSET, IMPA2, GABRR2,
DEMA1, PCDHGB3, CYP2J2, B3GLCT, PDAP1, RNGTT, PRDM10, GAN, DNAAF4-CCPG1, DIAPH3, RAB1B, DPH3, MRPL32, METTL25, H2BC12, CD109, CRELD1, CCT7, FCF1, FBXO43, ATN1, ZFP37, TNFAIP8, ZBTB20, NAGLU,
STAT6, ZC3HAV1L, LOC643923, POC1A, FUT2BP, TAOK1, ACAD10, PBK, TTC28-AS1, TRIP4, SERPINB9P1, SNORA13, CCN1, TNRC6B, LINC02908, MAX, UBXN8, KIF16B, CAGE1, MGAT1, SLC39A9, RAVER1, XPC, H2BC8, HNRNPA2B1,
HELB, MT1E, C19orf48P, ZNF70, ZNF354C, TBC1D8B, PAQR5, RAMAC, PSMD3, CPA4, HSD17B11, RPAP2, SYPL2, MIR484, DUS4L, ABHD14A, ADK, HERC3, BCO1, ATRNL1, CCDC191, ZNF266, ALG8, BUD13, MIR657,
SLC10A7, ZSCAN25, MMS22L, ZNF614, WASHC5, E2F7, GOT1, ZNF773, NBPF1, PHOSPHO1, THOC7, CREBL2, RBM27, CCDC82, ERI2, KIF14, HCN3, N4BP2, WNK3, AP1M1, TEFM, POLB, MIR611, SIX6, GAA,
XPNPEP2, FAM234B, NDUFV3, MXD1, RSAD1, ARID3A, RUSF1, BSCL2, TECPR1, BMAL1, ESPL1, LACC1, CDK2, EFCAB6, NUP188, KRT10-AS1, SLC38A6, ATF6, CASP3, POLR1C, HEXA, KLHL22, CIZ1, BEND6, SF3B2,
ZNF653, FTL, KDM1B, CCDC181, PCDHB11, ZNF765, SEC23A, SEPTIN6, ARHGAP12, TSG101, QRSL1, MRPS16, PWP1, FAM185A, MALSU1, DDX51, TMEM45A, TYK2, MBTPS1, CWC22, EFHD1, UQCRC2, PIBF1, TONSL, CSTF2,
GRIPAP1, DPY30, NOP14, TAFAZZIN, GCN1, RBM7, LENG1, SMC3, MIMS1, COA1, PCOTH, LOC100506686, CXCL3, SLC40A1, PLS1, PSMG2, NECTIN3, ST7L, DNAJC27, SDR42E1, DGCR6, SUMF2, IK, TRMT13, EMC7,
CYB561D1, DIDO1, SLC52A2, INAVA, SANBR, TGFB1I1, COMMD8, ZNF143, LOC100616668, POP1, CCT5, CCDC163, PON2, SLC16A9, CHTF8, LIMA1, KCTD21, ELOC, XRCC2, SNORD49B, EDF1, DHCR7, FEN1, CEP162, AURKB,
FPGT, ZNF696, GRPEL1, STIM1, LYSMD3, VGLL4, TMEM9B, CC2D1A, RNF123, ARHGEF37, LIG4, PSME3, RAP2C, CABYR, PRR13, LOC646762, RNF139, SPSB3, DUSP18, ZNF461, MED6, LOC339803, PIGF, SLC25A45, CBX6,
CCNL2, SPA17, TMEM107, GEMIN8, LGALS8-AS1, NXPE1, LIN52, HIRA, TSPYL2, AP4B1, DNAJC19, NDUFS1, GTF2H1, LOC285540, TMTC3, SBDS, APAF1, TNFRSF19, CYP46A1, ABCD3, CCZ1B, SEPTIN7P9, CETN3, MRPL2, DVL2,
GOLM2, SNPH, ELP4, ALDH3A2, ELOF1, CHIC2, PTCH1, ZKSCAN4, INSRR, TFAM, UPP1, SLC25A28, ACTG1, BTN3A3, KLHL18, GOLGA1, POP4, TMED4, MIR1225, HS1BP3, TUBB2A, PUDP, LOC100130987, CETN2, CASK,
RTF2, LHPP, PHTF2, TRAF1, ZNF717, LDAH, VRK3, PNMA8A, DEAF1, TUT7, MICAL1, NECAP1, SLC66A1, LRRIQ3, ALDH7A1, HYAL3, RALA, LINC00114, ZNF8, DYNC2H1, PPP2R5B, RSPH14, PCDHB9, XRCC6, BCAT2,
ZNF503-AS2, LOC284751, EXOC3, PRMT5, NUMA1, ZNF397, LPP-AS2, RPS2P32, TMEM160, CILP, PHF2, GNPDA1, COA7, IKBKG, COPG1, NDUFA6, ATG10, RPL7L1, LSM7, MIB2, GOLGA5, IFT56, H2BC21, SWT1, FBXO15,
ARL2, ANKRD55, VPS13B, DDO, OSCP1, AP2A1, HYCC2, PEMT, NWD1, B9D1, CEP41, DECR2, EMC1, RAB11FIP2, KREMEN2, PKD1L1, HEXIM2, ZSCAN16, GTF2E1, HNRNPA1, CLP1, ENDOV, HADHB, PACSIN3, CCDC34,
KMT5B, CCDC102A, ZNF784, C1QTNF2, KNOP1, H4C8, FBXL14, RMND5B, ZCCHC17, KCTD20, SLC67A2, DNAH6, CAMTA2, MIR3661, ZNF141, TUBE1, TRPT1, AP5Z1, RPF2, CHCHD5, SRPK1, CENPO, ZNHIT1, ANAPC7, MAP3K13,
CHLSN, PABIR1, FANCC, KPNA4, ENTPD3-AS1, SLC60A2, CPSF7, NAA15, NICOL1, CBR1, INKA2, ZNF135, TOLLIP, TARBP2, RPS2, APOM, NUP88, C19orf44, KBTBD4, ASXL1, LYRM7, H1-5, ANKRD53, PRRG4, MIR4469,
ZNF75A, NAGA, AGTR1, TMEM68, NPHP1, ARSK, PFKFB4, RCE1, RNMT, RBM34, EMC8, EXOSC2, ZBTB5, NOP9, LINC02901, C5orf22, SPRTN, FOXD1, PLK4, ATP8A1, EHMT1, SEC24C, AP5B1, ACOX1, PIGG,
CCDC124, DFFB, MIR130A, CCZ1, RNF20, ZBTB3, SUCO, GGH, ZDHHC21, C8orf48, PCDHGA7, TOX4, KIAA1586, ARMC6, LOC729852, MEA1, TDP2, KIAA0825, TMEM44, IST1, PES1, PCDHGA1, TUT4, SNX5, MAP2K5,
ZNF280B, KRAS, ZMYM4, GOLGA2, SPATA33, ETV4, LDAF1, SFT2D1, NXF1, ZBTB45, NPPA, MPST, ZNF302, LOC100133612, PACRGL, MON1A, BRF1, DDX49, GLMP, BTN3A1, MX1, BMP2K, LOC646851, LNP1, VPS45,
EIF4B, AKAP7, KIF20B, WDR55, FPGT-TNNI3K, BIRC2, CD274, LOC100288974, LOC554206, ZNF470, PRRT1, C1GALT1C1, ELOB, CAPZA1, MED28, FAM229B, SRXN1, SRRM1, NGLY1, ARRDC4, MAP3K4, PSMC4, ARID4A, REEP2, TIGD6,
ABRA, MACIR, ABTB1, PARP16, DNAJC12, LEKR1, MBD5, STPG2, PGM2, MIR497HG, IFT52, GPATCH11, PRKACB, RNF166, RMND5A, BRD4, ZIK1, RUNDC1, SVIL, SLC25A32, TPX2, INPP4B, ANKRD27, MAN1B1, TIGAR,
GADD45GIP1, TARBP1, MECR, SPNS1, GHR, SH3RF2, PUM3, SCNM1, SSBP1, MRPL20, VNN1, ZC3H3, CCNB2, MPZL3, MTRFR, ATP7A, CAPN5, GAS2L3, SLX4, LOC728819, LTAP1, C3orf70, CPE, RNF180, NCAPH,
FAM174B, SEPSECS, LOC219347, ATOX1, C3orf62, N4BP2L1, URGCP, ARAP1, PICK1, MPP1, UCKL1, CASP4, PPM1K, ANKHD1-EIF4EBP3, UBE2W, ZNF174, ZNF300P1, ARMCX2, ZDHHC15, JAK2, PARVA, GDAP2, KLC1, LEO1, LINC02872,
POP5, TTLL1, CTH, MX2, ANKFY1, PTGER2, MRPS12, NQO2, NIPA1, ADPRM, EMSY, ATP6AP1, NDUFA3, AK9, CYYR1, PRRT4, LOC400657, CBY1, CTDSP1, YJU2, SKAP2, DNAJC16, ZNF566, NUDT22, WDR91,
PACC1, DPY19L1, PTCD2, UTP4, HEXA-AS1, CD302, MTHFSD, ILDR2, TM7SF3, ZNF613, SCFD1, C14orf93, HBP1, CSNK2A1, GFUS, MIR4263, PLA2R1, QPCTL, WDFY3, SELENON, PDCL3, SLC25A46, MOSMO, NLN, NAP1L5,
MAP4K3, SLC35H1, FIG4, BPHL, CARD8-AS1, TTLL5, WASF2, RBMXL1, SH2D6, USF3, ZNF18, NSUN3, TRAM1L1, LOC100505738, STK36, STIP1, TBCB, POLR1A, LOC283481, VPS4B, ARAF, ZNF544, NABP1, KYAT3, TSPYL4,
PCYT1A, UQCC3, MTF1, SAMD4B, CMC1, ACP2, ECD, IGFBP7, TMEM253, SNX16, DDX39A, ADGRD1, TINF2, IDH3B, SCLY, ZNF347, MVD, CEP104, ARL5B, RNLS, PPP1R37, EEF1B2, BRIX1, NEMP2, SGTB,
SLC25A12, NME1-NME2, GTPBP10, SPIDR, INO80E, DOCK6, SPRYD3, TMEM131L, MRPS27, POLR2F, CLYBL, SH3KBP1, MRTO4, RAB11FIP3, UBAP2L, BBS9, LOC100216001, FSAF1, IRAK1BP1, GPR152, CARMIL1, FAM149B1, SUV39H2, ISLR, TRADD,
IRAK4, PHTF1, UFM1, C15orf40, PRDM10-DT, TMEM127, TCN2, IZUMO1, MYO6, PRCC, COPS2, PIK3R2, CNP, TAGAP, LOC100506844, GLIDR, PGAP1, CPTP, CKAP2L, COX7A2, ZBED8L, SUGP2, TAF1A, POLG, ZNF74,
NUDT18, CUTC, TOB2P1, ANKHD1, ZFP30, UBA7, PCDH9, ST8SIA5, TRAPPC8, MST1L, CORO1B, CRELD2, HLA-H, ERAP1, GLE1, TBC1D2, LBX2, ABHD13, TP53TG1, PSMA7, ZNF79, COL25A1, SMIM13, MLIP, MAST2,
CRIPT, USF2, ATRIP, MRPL12, CHD8, CFAP68, IPO11, AMER1, ACP1, MRPS23, ACO1, PLSCR4, AKIRIN2-AS1, PYCR2, ATM, NVL, USP4, NUP35, LOC100505826, PPIL3, MYBBP1A, MIR210, RSPH4A, TBC1D25, SAP30BP,
LOC284023, LOC728752, DCAF17, TSPAN31, VPS50, PYGO2, DAAM2, TOR1B, CHMP1B, CCDC80, S100PBP, MIR4799, TRIM25, ARFIP2, UNC45B, GSTM4, PHAF1, TMEM106C, OAF, IARS1, RABGGTA, POLR3F, FCSK, NELFA, KRT31,
LOC100134713, ITGB1BP1, SYVN1, ZNF575, ZBTB8A, YEATS4, TMX2-CTNND1, NAPEPLD, USP51, LOC440288, INVS, CDK19, DIPK1A, ARNT2, CCDC13, PRPSAP2, CINP, NSMCE2, LOC100130992, APBB3, DKK2, DHX57, HPGD, MRPL47, LOC100505702,
MSMO1, GPAA1, SHISA9, APTX, MIR338, PELO, TFIP11, BIRC3, PALB2, RABL2B, NFX1, IFNGR2, LINC00265, GUSBP5, ERICH6, LOC641518, GGPS1, ATP1A1-AS1, LOC645513, MT1X, FAM91A1, DEPDC1B, ANKRD49, TRAPPC11, PIP4P2,
MCM8, CAP1, ZNF324B, C8orf82, MICU3, MRNIP, CFAP97, RANGAP1, EXOC8, LOC100288846, RPAP3, CREB5, ATP5F1E, MVK, VPS54, KLHL13, LRIF1, HSD17B7P2, PCNX1, ZNF571, ZNF783, PCDHGB1, S1PR3, AOX1, TWNK,
EDEM2, NUDCD1, ZBTB48, KCTD7, ZSCAN21, ZNF112, ID2, INTS4, NIPSNAP3B, RPS6KA4, FOXO4, ZNF10, TIMMDC1, MIR1234, LOC283922, ITFG1, SNORD55, BDKRB2, TNRC6A, MRPL43, CHCHD6, LYPD6, ANAPC13, SNORD45C, GRHPR,
CLCF1, GFM2, RETSAT, LOC100506085, PDK4, SYF2, CUEDC1, FARSB, NAA60, C6orf52, RALBP1, PPP2R3C, FBXO3, FGF5, PAM, PITX3, JOSD2, TRAPPC13, NAGPA, CWC25, IFI27, STEAP2, ABHD11, PTPN23, BCLAF1,
XXYLT1, DYNC2I2, CEP131, SAC3D1, AXIN2, SPAST, KIF9, CYP2U1, SLC26A6, AMACR, ISOC1, WDR75, LOC100506930, SLEAR, NECTIN1, SLC22A4, MYO9B, KRI1, NUDT16L1, RSAD2, LZTR1, FAM168B, ITGB8, FZD3, H4C3,
ERCC6, PAQR8, MIR3165, NAXE, ZNF93, LOC100287482, AKTIP, CD320, SPAG4, IRGQ, NDUFB3, OCRL, OAS3, CXCL2, ISG15, RBM18, OXSM, ERG28, PEX1, GNS, DNAJB11, SNORA5B, ARMH4, IFI44L, BTD,
SEMA3A, SS18L2, MIR423, RBM19, SELENOS, LOC400752, TYMSOS, HDHD2, NET1, EEF1AKMT2, SKA1, ZNF408, MATR3, TMED2, STOML2, CCS, BTN3A2, BUB1B, TYW5, REV1, H2BC11, RAB11B, ZNF565, EIF5A, COX4I1,
SLC9A7, CRPPA, KLHDC4, ZNF280A, FRK, LOC100506314, DNAJB2, ARHGAP26, MOAP1, NMRK1, ZDHHC1, IQCC, SDF2, SP2, MFSD1, SUDS3, POLA2, AKR1B10, PLCE1, GGCT, NDUFB5, ZKSCAN2, UBL7, NDFIP1, DDX19A,
VEPH1, CIMIP5, TBCC, QNG1, LY6S-AS1, CD99L2, FAM167A, ISCA1, PNO1, NUDT16, COG1, AIP, CTU2, TRIM62, ZNF846, RASL10B, TIMM8B, BMS1P4, TRIAP1, THUMPD2, OTUD6B, ZNF615, NFKBID, FKTN, USP15,
SUPT6H, DNAJC28, TAPBPL, ENO1, SFT2D2, ELMO2, RAB11FIP1, PSMD5, KRIT1, B9D2, ZNF547, PLOD3, ATP8B1, ELP3, RIOK1, RNPC3, LETMD1, TRMT1L, CDK7, IFT22, KCMF1, NDUFAF7, TDRP, ENTREP3, EXOSC4,
PCBD2, MTOR, HARS2, CD9, CEP83, CDCA2, FIBIN, SCN9A, TAF6L, QARS, SLC25A11, PPOX, SMIM10, SETD3, WDR54, VPS26C, TMED8, GPATCH2, NFYA, ZNF492, MIR4646, PRRG1, C11ORF48, NDUFA5, CIDECP1

Set: H3K9ac myotube hg19
